# mRNA cleavage and polyadenylation specificity factor complex

Organism: Caenorhabditis elegans
Source: Gene Ontology annotations
Aspect: cellular component
Evidence codes: IBA biological aspect of ancestor; IEA electronic annotation; ISS sequence or structural similarity

A multisubunit complex that binds to the canonical AAUAAA hexamer and to U-rich upstream sequence elements on the pre-mRNA, thereby stimulating the otherwise weakly active and nonspecific polymerase to elongate efficiently RNAs containing a poly(A) signal.

Genes annotated directly (1):
- cpsf-2 (putative cleavage and polyadenylation specificity factor subunit 2): part of, IEA; IBA; ISS PMID:15790806

Genes annotated directly: part of, IBA (9):
- cfim-2 (Cleavage and polyadenylation specificity factor subunit 6;RRM domain-containing protein)
- cpf-2 (RRM domain-containing protein)
- cpsf-1 (Cleavage/polyadenylation specificity factor A subunit C-terminal domain-containing protein;putative cleavage and polyadenylation specificity factor subunit 1)
- cpsf-3 (Cleavage and polyadenylation specificity factor subunit 3)
- cpsf-4 (Cleavage and polyadenylation specificity factor subunit 4)
- fipp-1 (Pre-mRNA polyadenylation factor Fip1 domain-containing protein)
- pfs-2 (pre-mRNA 3' end processing protein pfs-2)
- ssup-72 (RNA polymerase II subunit A C-terminal domain phosphatase ssup-72)
- symk-1 (DUF3453 domain-containing protein)

Identifier: GO:0005847
Parent terms: is a mRNA cleavage factor complex
